Hemorrhagic proctocolitis
Homo sapiens, Enrichr library Rare Diseases AutoRIF Gene Lists

Set type: genes associated with a disease
Resource: https://amp.pharm.mssm.edu/geneshot/

Genes (108):
IL6, CYP3A4, TGFB1, GAN, JAK2, IL1B, CD40, BCR, IL23R, XBP1, REN, CD28, HGD, IL17A, IFNG, CD4, STAT1, MTOR, TLE5, TLR2, ITGA4, CD14, MSC, KIT, STAT3,
C3, MLN, FAP, TNFSF15, GATA3, RORC, IL4, NFE2L2, MYC, MUC2, AIP, TP53, MPO, VIP, AGA, MYD88, APC, EPCAM, KY, SCD, RHO, IL21, MKI67, HMOX1, IL10,
NOD2, GPI, IL12B, CASP1, IL18, CXCL10, PTGS2, HMGB1, TLR4, CYP3A5, STAT6, ADA, AHR, HEBP1, POLE, TPMT, SRC, CIC, CCR9, NOS2, HP, CXCL1, GP2, ATG16L1, IL13,
TG, GRP, VDR, FAS, RAN, RELA, NPS, ICAM1, PALM, CD86, FOXP3, CCL2, TLR9, TNF, BAX, CD68, LORICRIN, ASL, CASP3, NLRP3, ANG, IL17C, SMAD7, SRI, HLA-DRB1,
MMP9, ABCB1, KRAS, IL33, CRP, HLA-B, CD163, CCL20
